Relations of Homo sapiens LSM3 in curated interaction databases, through Pathway Commons

LSM3 interacts with AKAP7 (BioGRID) [PMID 33961781]; ALDH1A3 (BioGRID) [PMID 33961781]; BECN1 (IntAct/BioGRID) [PMID 26496610]; BTBD9 (BioGRID) [PMID 33961781]; CCND3 (BioGRID) [PMID 30217970]; CCNF (BioGRID) [PMID 33729478]; CCNO (HPRD) [PMID 15231747]; CDKN2D (BioGRID) [PMID 30217970]; CEP57 (BioGRID) [PMID 23443559]; CEP95 (BIND/IntAct/BioGRID) [PMID 15231747, 33961781]; CLIC4 (BioGRID) [PMID 26344197]; CLNS1A (IntAct/BioGRID) [PMID 22365833, 25416956, 32296183, 33961781]; CNOT7 (BioGRID) [PMID 30217970]; COPRS (BioGRID) [PMID 33961781]; DDIT4L (IntAct/BioGRID) [PMID 32296183]; DDRGK1 (BioGRID) [PMID 32807901]; DDX39A (BioGRID) [PMID 32393512]; DLX4 (IntAct/BioGRID) [PMID 21988832]; DPCD (BioGRID) [PMID 33961781]; EEF1A1 (IntAct/BioGRID/HPRD) [PMID 16169070]; EIF4EBP2 (BioGRID) [PMID 30217970]; EIF4G3 (BioGRID) [PMID 35780119]; ESR1 (IntAct/BioGRID) [PMID 31527615]; ESR2 (BioGRID) [PMID 29509190]; EXOSC1 (BioGRID) [PMID 30217970, 34133714].
LSM3 interacts with EXOSC5 (BioGRID) [PMID 30217970]; FARP1 (BioGRID) [PMID 33961781]; FYN (IntAct) [PMID 31413325]; FZR1 (BioGRID) [PMID 33306668]; G3BP1 (BioGRID) [PMID 26777405]; GDF9 (IntAct/BioGRID/HPRD) [PMID 16169070]; GSTA1 (IntAct/BioGRID) [PMID 21988832]; H4C1 (BioGRID) [PMID 30804502]; H4C11 (BioGRID) [PMID 30804502]; H4C12 (BioGRID) [PMID 30804502]; H4C13 (BioGRID) [PMID 30804502]; H4C14 (BioGRID) [PMID 30804502]; H4C15 (BioGRID) [PMID 30804502]; H4C16 (BioGRID) [PMID 30804502]; H4C2 (BioGRID) [PMID 30804502]; H4C3 (BioGRID) [PMID 30804502]; H4C4 (BioGRID) [PMID 30804502]; H4C5 (BioGRID) [PMID 30804502]; H4C6 (BioGRID) [PMID 30804502]; H4C8 (BioGRID) [PMID 30804502]; H4C9 (BioGRID) [PMID 30804502]; HAUS2 (BioGRID) [PMID 23443559]; HNF4A (BIND) [PMID 14988562]; HSPB1 (IntAct/BioGRID) [PMID 25277244]; ICAM1 (BioGRID) [PMID 23463506].
LSM3 interacts with IGSF8 (BioGRID) [PMID 23463506]; ILF3 (BioGRID) [PMID 26344197]; INCA1 (IntAct/BioGRID) [PMID 32296183]; INTS3 (BioGRID) [PMID 33961781]; ITGA4 (BioGRID) [PMID 22623428]; KCTD10 (BioGRID) [PMID 33961781]; KCTD13 (BioGRID) [PMID 33961781]; KEAP1 (IntAct/BioGRID) [PMID 25416956, 32296183]; KLC2 (BioGRID) [PMID 26344197]; KLF3 (BioGRID) [PMID 30217970]; KLF8 (HPRD) [PMID 15231747]; LARP7 (BioGRID) [PMID 26725010, 29845934]; LSM1 (BIND/IntAct/DIP/BioGRID/HPRD) [PMID 11920408, 15231747, 19628699, 25416956, 26344197, 26871637 and 3 more]; LSM10 (BIND/IntAct/BioGRID/HPRD) [PMID 15231747, 16189514, 19060904, 33961781]; LSM12 (IntAct/BioGRID) [PMID 32296183]; LSM14A (BioGRID) [PMID 29510985]; LSM2 (BIND/IntAct/DIP/BioGRID/HPRD) [PMID 11920408, 14667819, 15231747, 16169070, 16189514, 19628699 and 13 more]; LSM4 (IntAct/DIP/BioGRID/HPRD) [PMID 11920408, 19628699, 22939629, 26344197, 27247266, 29395067 and 1 more]; LSM5 (BIND/IntAct/DIP/BioGRID/HPRD) [PMID 11920408, 15231747, 19628699, 26344197, 28514442, 32296183 and 2 more]; LSM6 (BIND/IntAct/DIP/BioGRID/HPRD) [PMID 11920408, 15231747, 19628699, 22939629, 25416956, 26344197 and 4 more]; LSM7 (BIND/IntAct/DIP/BioGRID/HPRD) [PMID 11920408, 15231747, 19628699, 22365833, 22939629, 26344197 and 3 more]; LSM8 (BIND/IntAct/DIP/BioGRID/HPRD) [PMID 11920408, 15231747, 19628699, 21988832, 22365833, 33961781]; MAP4 (BioGRID) [PMID 26344197]; MAPT (IntAct) [PMID 35063084]; MAX (BIND) [PMID 12808131].
LSM3 interacts with MEPCE (BioGRID) [PMID 17643375, 29845934, 33961781]; NAA38 (BioGRID) [PMID 26344197]; NACC1 (IntAct/BioGRID) [PMID 32296183]; NBDY (IntAct) [PMID 27918561]; NSD3 (IntAct/BioGRID) [PMID 26496610]; NUDCD1 (IntAct) [PMID 29021621]; OTUB1 (IntAct) [PMID 26752685]; PATL1 (BioGRID) [PMID 33961781]; PAXBP1 (BioGRID) [PMID 33961781]; PCYT1A (BioGRID) [PMID 33961781]; PIAS1 (BioGRID) [PMID 30217970]; PKN2 (BioGRID) [PMID 26344197]; PRPF3 (IntAct/BioGRID) [PMID 28514442, 33961781]; PRPF31 (BioGRID) [PMID 33961781]; PRPF4 (BioGRID) [PMID 33961781]; PRPF6 (BioGRID) [PMID 33961781]; QKI (BioGRID) [PMID 30217970]; RBM39 (BioGRID) [PMID 28302793]; RBM8A (BioGRID) [PMID 26344197]; RC3H2 (BioGRID) [PMID 30209976]; RECQL4 (BioGRID) [PMID 29229926]; RUVBL1 (BioGRID) [PMID 33961781]; SART1 (BioGRID) [PMID 33961781]; SART3 (IntAct/BioGRID) [PMID 28514442, 33961781]; SF3B2 (IntAct/BioGRID) [PMID 22365833].
LSM3 interacts with SH3GLB2 (BioGRID) [PMID 30217970]; SMN1 (HPRD) [PMID 10851237]; SMN2 (HPRD) [PMID 10851237]; SNRPB (BioGRID) [PMID 33961781]; SNRPD1 (IntAct/BioGRID) [PMID 22365833, 33961781]; SNRPD2 (BioGRID) [PMID 33961781]; SNRPD3 (BIND/IntAct/BioGRID/HPRD) [PMID 15231747, 22365833, 26344197, 32296183]; SNRPE (BIND/IntAct/BioGRID/HPRD) [PMID 15231747, 33961781, 34133714]; SNRPF (IntAct/BioGRID) [PMID 32296183, 34133714, 35271311]; SNRPG (IntAct/BioGRID) [PMID 22365833, 33961781, 34133714]; SNU13 (BioGRID) [PMID 33961781]; SNX27 (BioGRID) [PMID 34315543]; SOX2 (IntAct/BioGRID) [PMID 23667531]; TAF1 (BIND) [PMID 12808131]; TCL1A (IntAct/BioGRID) [PMID 25416956, 32296183]; TEPSIN (IntAct/BioGRID) [PMID 32296183]; TFIP11 (IntAct/BioGRID) [PMID 27107012, 33961781, 34133714]; THOC5 (IntAct/BioGRID) [PMID 22365833]; TNFAIP1 (BioGRID) [PMID 33961781]; TP53BP1 (IntAct/BioGRID) [PMID 29656893]; TRAPPC2 (IntAct/BioGRID) [PMID 32296183, 33961781]; TRAPPC2B (BioGRID) [PMID 32296183, 33961781]; TUT1 (BioGRID) [PMID 33961781]; UFL1 (BioGRID) [PMID 32807901]; USP15 (BioGRID) [PMID 28276505].
LSM3 interacts with UTP14A (IntAct/BioGRID/HPRD) [PMID 16169070]; VCAM1 (IntAct) [PMID 22623428]; WDR77 (IntAct/BioGRID) [PMID 22365833]; WDR83 (IntAct/BioGRID) [PMID 22365833]; XPC (BIND/IntAct/BioGRID/HPRD) [PMID 15231747]; XRN2 (BIND/IntAct/BioGRID) [PMID 15231747]; YBX1 (IntAct/BioGRID) [PMID 22365833, 23986595]; ZC3H18 (BioGRID) [PMID 29298432]; ZGPAT (BioGRID) [PMID 28878014, 33961781]; ZMAT2 (BioGRID) [PMID 26344197]; ZNF511 (BioGRID) [PMID 33961781]; ZRANB1 (BioGRID) [PMID 35944360].
LSM3 is in a complex with ACIN1 (CORUM) [PMID 12226669]; ALYREF (CORUM) [PMID 11991638, 12226669]; AQR (CORUM) [PMID 11991638, 12226669]; BCAS2 (CORUM) [PMID 12226669]; BUD13 (CORUM) [PMID 12226669]; BUD31 (CORUM) [PMID 12226669]; CACTIN (CORUM) [PMID 11991638, 12226669]; CD2BP2 (CORUM) [PMID 12226669]; CDC40 (CORUM) [PMID 11991638, 12226669]; CDC5L (CORUM) [PMID 11991638, 12226669]; CDK12 (CORUM) [PMID 12226669]; CFAP20 (CORUM) [PMID 12226669]; CIRBP (CORUM) [PMID 12226669]; CPSF6 (CORUM) [PMID 12226669]; CRNKL1 (CORUM) [PMID 11991638, 12226669]; CTNNBL1 (CORUM) [PMID 12226669]; CWC15 (CORUM) [PMID 11991638, 12226669]; CWC22 (CORUM) [PMID 11991638, 12226669]; CWC27 (CORUM) [PMID 11991638]; DDX17 (CORUM) [PMID 12226669]; DDX23 (IntAct/CORUM) [PMID 11991638, 12226669, 14681455, 26912367, 30765414, 30975767]; DDX39B (CORUM) [PMID 12226669]; DDX3X (CORUM) [PMID 12226669]; DDX41 (CORUM) [PMID 11991638, 12226669]; DDX46 (CORUM) [PMID 12226669].
LSM3 is in a complex with DDX5 (CORUM) [PMID 11991638, 12226669]; DHX15 (CORUM) [PMID 12226669]; DHX16 (CORUM) [PMID 12226669]; DHX35 (CORUM) [PMID 11991638]; DHX38 (CORUM) [PMID 11991638, 12226669]; DHX8 (CORUM) [PMID 11991638, 12226669]; DHX9 (CORUM) [PMID 12226669]; DNAJC8 (CORUM) [PMID 12226669]; EFTUD2 (IntAct/CORUM) [PMID 11991638, 12226669, 14681455, 26912367, 30765414, 30975767]; EIF4A3 (CORUM) [PMID 11991638, 12226669]; ESS2 (CORUM) [PMID 11991638, 12226669]; FRG1 (CORUM) [PMID 11991638]; GPATCH1 (CORUM) [PMID 11991638]; HNRNPA1 (CORUM) [PMID 11991638]; HNRNPA2B1 (CORUM) [PMID 11991638]; HNRNPA3 (CORUM) [PMID 11991638]; HNRNPC (CORUM) [PMID 11991638]; HNRNPF (CORUM) [PMID 11991638]; HNRNPH1 (CORUM) [PMID 11991638]; HNRNPK (CORUM) [PMID 11991638]; HNRNPM (CORUM) [PMID 11991638]; HNRNPR (CORUM) [PMID 11991638]; HNRNPU (CORUM) [PMID 11991638]; HTATSF1 (CORUM) [PMID 12226669]; IGF2BP3 (CORUM) [PMID 12226669].
LSM3 is in a complex with IK (CORUM) [PMID 12226669]; ISY1 (CORUM) [PMID 11991638, 12226669]; LSM1 (CORUM) [PMID 15711010]; LSM2 (IntAct/CORUM) [PMID 10523320, 11991638, 12226669, 14681455, 15711010, 26912367 and 2 more]; LSM4 (IntAct/CORUM) [PMID 10523320, 12226669, 14681455, 15711010, 26912367, 30765414 and 1 more]; LSM5 (IntAct/CORUM) [PMID 10523320, 14681455, 15711010, 26912367, 30765414, 30975767]; LSM6 (IntAct/CORUM) [PMID 10523320, 12226669, 14681455, 15711010, 26912367, 30765414 and 1 more]; LSM7 (IntAct/CORUM) [PMID 10523320, 12226669, 14681455, 15711010, 26912367, 30765414 and 1 more]; LSM8 (IntAct/CORUM) [PMID 10523320, 14681455, 26912367, 30765414, 30975767]; LUC7L3 (CORUM) [PMID 12226669]; MAGOH (CORUM) [PMID 11991638, 12226669]; MFAP1 (CORUM) [PMID 12226669]; MOV10 (CORUM) [PMID 12226669]; MTREX (CORUM) [PMID 11991638, 12226669]; NCBP1 (CORUM) [PMID 12226669]; NCBP2 (CORUM) [PMID 12226669]; NUDT21 (CORUM) [PMID 12226669]; PABPC1 (CORUM) [PMID 11991638, 12226669]; PAXBP1 (CORUM) [PMID 12226669]; PLRG1 (CORUM) [PMID 11991638, 12226669]; PNN (CORUM) [PMID 11991638]; PPIE (CORUM) [PMID 11991638, 12226669]; PPIH (CORUM) [PMID 12226669]; PPIL1 (CORUM) [PMID 11991638, 12226669]; PPIL2 (CORUM) [PMID 12226669].
LSM3 is in a complex with PPIL3 (CORUM) [PMID 11991638, 12226669]; PPM1G (CORUM) [PMID 12226669]; PPWD1 (CORUM) [PMID 11991638, 12226669]; PRP4K (CORUM) [PMID 11991638, 12226669]; PRPF18 (CORUM) [PMID 12226669]; PRPF19 (CORUM) [PMID 11991638, 12226669]; PRPF3 (CORUM) [PMID 12226669]; PRPF31 (IntAct/CORUM) [PMID 12226669, 14681455, 26912367, 30765414, 30975767]; PRPF4 (IntAct/CORUM) [PMID 12226669, 14681455, 26912367, 30765414, 30975767]; PRPF40A (CORUM) [PMID 12226669]; PRPF6 (IntAct/CORUM) [PMID 11991638, 12226669, 14681455, 26912367, 30765414, 30975767]; PRPF8 (IntAct/CORUM) [PMID 11991638, 12226669, 14681455, 26912367, 30765414, 30975767]; PUF60 (CORUM) [PMID 12226669]; RALY (CORUM) [PMID 11991638]; RBM15 (CORUM) [PMID 12226669]; RBM17 (CORUM) [PMID 12226669]; RBM22 (CORUM) [PMID 11991638, 12226669]; RBM25 (CORUM) [PMID 12226669]; RBM39 (CORUM) [PMID 12226669]; RBM42 (IntAct) [PMID 14681455, 26912367, 30765414, 30975767]; RBM8A (CORUM) [PMID 11991638, 12226669]; RBMX (CORUM) [PMID 11991638]; RNPS1 (CORUM) [PMID 12226669]; SART1 (IntAct/CORUM) [PMID 11991638, 12226669, 14681455, 26912367, 30765414, 30975767]; SF1 (CORUM) [PMID 12226669].
LSM3 is in a complex with SF3A1 (CORUM) [PMID 11991638, 12226669]; SF3A2 (CORUM) [PMID 11991638, 12226669]; SF3A3 (CORUM) [PMID 11991638, 12226669]; SF3B1 (CORUM) [PMID 11991638, 12226669]; SF3B2 (CORUM) [PMID 11991638, 12226669]; SF3B3 (CORUM) [PMID 11991638, 12226669]; SF3B4 (CORUM) [PMID 12226669]; SF3B6 (CORUM) [PMID 12226669]; SLU7 (CORUM) [PMID 11991638, 12226669]; SMNDC1 (CORUM) [PMID 12226669]; SMU1 (CORUM) [PMID 12226669]; SNRNP200 (IntAct/CORUM) [PMID 11991638, 12226669, 14681455, 26912367, 30765414, 30975767]; SNRNP27 (IntAct/CORUM) [PMID 12226669, 14681455, 26912367, 30765414, 30975767]; SNRNP40 (IntAct/CORUM) [PMID 11991638, 12226669, 14681455, 26912367, 30765414, 30975767]; SNRNP70 (CORUM) [PMID 12226669]; SNRPA (IntAct/CORUM) [PMID 12226669, 14681455, 26912367, 30765414, 30975767]; SNRPA1 (CORUM) [PMID 11991638, 12226669]; SNRPB (IntAct/CORUM) [PMID 11991638, 12226669, 14681455, 26912367, 30765414, 30975767]; SNRPB2 (CORUM) [PMID 11991638, 12226669]; SNRPC (CORUM) [PMID 12226669]; SNRPD1 (IntAct/CORUM) [PMID 11991638, 12226669, 14681455, 26912367, 30765414, 30975767]; SNRPD2 (IntAct/CORUM) [PMID 11991638, 12226669, 14681455, 26912367, 30765414, 30975767]; SNRPD3 (IntAct/CORUM) [PMID 11991638, 12226669, 14681455, 26912367, 30765414, 30975767]; SNRPE (IntAct/CORUM) [PMID 11991638, 12226669, 14681455, 26912367, 30765414, 30975767]; SNRPF (IntAct/CORUM) [PMID 11991638, 12226669, 14681455, 26912367, 30765414, 30975767].
LSM3 is in a complex with SNRPG (IntAct/CORUM) [PMID 11991638, 12226669, 14681455, 26912367, 30765414, 30975767]; SNU13 (IntAct/CORUM) [PMID 12226669, 14681455, 26912367, 30765414, 30975767]; SNW1 (CORUM) [PMID 11991638, 12226669]; SPEN (CORUM) [PMID 12226669]; SRRM1 (CORUM) [PMID 11991638, 12226669]; SRRM2 (CORUM) [PMID 11991638, 12226669]; SRRT (CORUM) [PMID 12226669]; SRSF1 (CORUM) [PMID 11991638, 12226669]; SRSF11 (CORUM) [PMID 12226669]; SRSF2 (CORUM) [PMID 12226669]; SRSF3 (CORUM) [PMID 12226669]; SRSF4 (CORUM) [PMID 12226669]; SRSF5 (CORUM) [PMID 12226669]; SRSF6 (CORUM) [PMID 12226669]; SRSF7 (CORUM) [PMID 12226669]; SRSF9 (CORUM) [PMID 12226669]; SYF2 (CORUM) [PMID 11991638, 12226669]; SYNCRIP (CORUM) [PMID 11991638]; TCERG1 (CORUM) [PMID 12226669]; TFIP11 (CORUM) [PMID 11991638, 12226669]; THOC1 (CORUM) [PMID 12226669]; THOC2 (CORUM) [PMID 12226669]; THOC3 (CORUM) [PMID 12226669]; THOC5 (CORUM) [PMID 12226669]; THOC6 (CORUM) [PMID 12226669].
LSM3 is in a complex with THOC7 (CORUM) [PMID 12226669]; TRA2B (CORUM) [PMID 12226669]; TRIR (CORUM) [PMID 12226669]; TXNL4A (IntAct/CORUM) [PMID 12226669, 14681455, 26912367, 30765414, 30975767]; U2AF1 (CORUM) [PMID 11991638, 12226669]; U2AF2 (CORUM) [PMID 12226669]; U2SURP (CORUM) [PMID 12226669]; USP39 (IntAct/CORUM) [PMID 12226669, 14681455, 26912367, 30765414, 30975767]; VIRMA (CORUM) [PMID 12226669]; WBP11 (CORUM) [PMID 12226669]; WDR83 (CORUM) [PMID 11991638]; WTAP (CORUM) [PMID 12226669]; XAB2 (CORUM) [PMID 11991638, 12226669]; ZCCHC8 (CORUM) [PMID 11991638]; ZNF207 (CORUM) [PMID 12226669].